Organism: Homo sapiens
Source: HGNC gene groups

Members (8):
SCD, FADS1, DEGS1, DEGS2, SCD5, FADS6, FADS3, FADS2

Gene group: Fatty acid desaturases (FADS)
A fatty acid desaturase is an enzyme that removes two hydrogen atoms from a fatty acid, creating a carbon /carbon double bond.
Identifier: HGNC group 553
